PNLDC1
Homo sapiens, Enrichr library BioPlex 2017

Set type: proteins that physically interact with the named protein or belong to its complex
Resource: http://bioplex.hms.harvard.edu/

Genes (12):
CSGALNACT2 TSPAN10 LMF2 C1QL1 AMIGO1 SIDT2 GLB1L2 DPY19L4 TRPM7 GALNT12 ALG9 DIPK1A
